Organism: Mus musculus
Source: miEAA, RNALocate mature

microRNAs (2):
- mmu-miR-202-3p
- mmu-miR-320-3p

microRNA set: Nucleolus
